GO term: interleukin-11-mediated signaling pathway
Species: Bos taurus
Database: Gene Ontology annotations
Description: The series of molecular signals initiated by the binding of interleukin-11 to its receptor on the surface of a target cell, and ending with the regulation of a downstream cellular process, e.g. transcription.
Identifier: GO:0038154
Synonyms: IL-11-mediated signaling pathway; interleukin-11-mediated signalling pathway
Parent terms: is a cytokine-mediated signaling pathway
Aspect: biological process
Evidence codes: IEA electronic annotation

Genes annotated directly: involved in, IEA (4):
IL6ST, STAT3, IL6R, IL11
